# Nephrotoxicity

Organism: Homo sapiens
Source: miEAA, TAM Function precursor

microRNAs (17):
hsa-let-7d, hsa-mir-130a, hsa-mir-130b, hsa-mir-186, hsa-mir-192, hsa-mir-200a, hsa-mir-200b, hsa-mir-200c, hsa-mir-21, hsa-mir-29a, hsa-mir-29b-1, hsa-mir-29b-2, hsa-mir-29c, hsa-mir-30a, hsa-mir-30b, hsa-mir-30d, hsa-mir-30e
